# positive regulation of cardiac muscle fiber development

Organism: Homo sapiens
Source: Gene Ontology annotations
Aspect: biological process
Evidence codes: IMP mutant phenotype

Any process that activates, maintains or increases the frequency, rate or extent of cardiac muscle fiber development.

Genes annotated directly (1):
- BMP4 (bone morphogenetic protein 4): involved in, IMP PMID:20702560

Identifier: GO:0055020
Synonyms: positive regulation of cardiac muscle fibre development; positive regulation of heart muscle fiber development; up regulation of cardiac muscle fiber development; up-regulation of cardiac muscle fiber development; upregulation of cardiac muscle fiber development
Parent terms: is a positive regulation of cell development; is a regulation of cardiac muscle fiber development; is a positive regulation of cardiac muscle cell differentiation
Regulates: positively regulates cardiac muscle cell development
